pleomorphic adenoma
Homo sapiens, Rat Genome Database disease ontology annotations

A gastrointestinal system benign neoplasm that is a located in the salivary glands.

Identifier: DOID:452
Synonyms: chondroid syringoma; chondroid syringomas; mixed salivary gland tumor; mixed tumor of the salivary gland; pleomorphic adenomas; pleomorphic salivary gland adenoma
Parent terms: is a gastrointestinal system benign neoplasm; is a adenoma; is a Salivary Gland Neoplasms; is a Complex and Mixed Neoplasms
Evidence codes: EXP inferred from experiment; IAGP association of genotype and phenotype

Genes annotated directly (1):
- PLAG1 (PLAG1 zinc finger): EXP from CTD; IAGP from OMIM; IAGP PMID:10029085
